# protein de-ADP-ribosylation

Organism: Xenopus laevis
Source: Gene Ontology annotations
Aspect: biological process
Evidence codes: IEA electronic annotation; ISS sequence or structural similarity

The process of removing one or more ADP-ribose residues from a protein.

Genes annotated directly (4):
- adprh.S (ADP-ribosylarginine hydrolase S homeolog): acts upstream of or within, IEA
- adprhl1.L (ADP-ribosylhydrolase like 1 L homeolog): acts upstream of or within, IEA
- adprhl1.S (ADP-ribosylhydrolase like 1 S homeolog): acts upstream of or within, IEA
- macrod2.S (MACRO domain containing 2 S homeolog): acts upstream of or within, ISS

Further genes annotated to more specific terms (2):
- adprs.L (ADP-ribosylserine hydrolase L homeolog)
- adprs.S (ADP-ribosylserine hydrolase S homeolog)

Identifier: GO:0051725
Synonyms: poly(ADP-ribose) removal from protein; protein amino acid de-ADP-ribosylation; protein poly(ADP-ribose) catabolic process; protein poly(ADP-ribose) catabolism; protein poly(ADP-ribose) degradation; protein poly(ADP-ribose) hydrolysis
Parent terms: is a protein modification process
Child terms with annotated genes: peptidyl-serine ADP-deribosylation (2); peptidyl-glutamate ADP-deribosylation (1)
